Organism: Homo sapiens
Source: Enrichr library Rummagene transcription factors
Set type: gene sets mined from supplementary tables of open-access papers
Resource: https://rummagene.com/

Genes (1070):
A4GALT, AARSD1, ABCA6, ABCA8, ABCC5, ABITRAM, ABLIM3, ACAD11, ACAP3, ACIN1, ACLY, ACOT13, ACP3, ACP5, ACTRT3, ACVRL1, ADAM12, ADAM19, ADAMTS6, ADCY3, ADD3, ADGRG1, ADGRG6, ADH1A, ADH1B,
ADH1C, ADRA1B, ADRA1D, AFMID, AGER, AGMO, AHNAK2, AHR, AIM2, AJUBA, AK4, AK4P3, AKAP13, AKNAD1, AKR1A1, AKT3, ALAD, ALCAM, ALDH16A1, ALG8, ALKBH6, ALPK2, ALS2CL, AMIGO2, AMMECR1L,
AMT, ANGPT1, ANKH, ANKRD13A, ANKRD52, ANKZF1, ANXA8, ANXA8L1, AOX1, APBB2, APLP1, APOB, APOD, APOL1, APOL2, APOL3, APOL4, APP, ARFIP1, ARG2, ARGLU1, ARHGAP24, ARHGAP6, ARID3B, ARL6IP5,
ARMC8, ARMCX1, ARRDC2, ARRDC4, ARSG, ARSK, ARTN, ASAH1, ASIC1, ASIC3, ASPHD1, ASPN, ASXL1, ATAT1, ATG16L2, ATOH8, ATP2A1, ATP8B1, ATXN2, ATXN7, AXL, B3GALT5, B3GNT5, BAALC, BACE2,
BACH1, BAG1, BAMBI, BBC3, BBS4, BCAM, BCAP29, BCAR3, BCAT1, BDNF, BEX3, BIRC3, BLOC1S5, BOK, BRD2, BRICD5, BST1, BTBD19, C2CD2L, C5, C6, C7, C9, CA13, CAB39L,
CACNB3, CADM1, CADM3, CALCOCO2, CAMK2N1, CAMSAP1, CAP2, CAPRIN2, CASP1, CASQ1, CBLB, CBR4, CBX1, CBX6, CCDC148, CCDC57, CCDC85C, CCDC9B, CCL2, CCNJ, CCNL1, CCNL2, CCNT2, CCSAP, CD63,
CD82, CDADC1, CDC42EP4, CDC42EP5, CDC42SE1, CDH13, CDH2, CDK15, CDK8, CDO1, CEACAM19, CENPB, CFAP44, CFH, CGB1, CGB2, CGB3, CGB5, CGB7, CGB8, CHCHD7, CHKB, CHST2, CIART, CIDEC,
CISD3, CITED4, CLASRP, CLCN4, CLK2, CLMN, CLSTN1, CLYBL, CMBL, CMSS1, CMTM3, CNOT6, CNST, CNTNAP1, COA3, COA4, COL11A2, COL15A1, COL8A1, COLGALT2, COPS7A, COPS7B, COPS8, CORIN, CPA4,
CPEB1, CPM, CPSF7, CRB1, CREBZF, CRIM1, CROT, CRTAP, CRYBG1, CSAD, CSRNP1, CSRNP2, CST3, CSTB, CTNNAL1, CTNNB1, CTSB, CTSK, CTSO, CTSS, CUEDC2, CUTC, CYBRD1, CYP19A1, CYP27A1,
CYRIB, CYTH1, CYTH2, DCLK1, DCLK2, DCN, DDX17, DDX39B, DDX47, DENND11, DFFB, DGKE, DHRS7B, DHRSX, DIAPH2, DIS3L2, DLC1, DLGAP4, DMAC1, DMTF1, DMWD, DNMT3B, DOCK4, DOK3, DPH1,
DTNA, DUSP23, DUSP4, DXO, DYRK2, E2F3, E2F7, ECHDC2, EDRF1, EEF1AKMT1, EFNB3, EGFL8, EGLN1, EGLN2, EIF4A1, ELF4, EMC1, EME2, EMP1, ENO2, ENO3, EPB41, EPHA2, EPHB1, EPHB6,
EPOP, ERBB3, ERCC1, ERCC5, ESD, ESYT1, ETFBKMT, ETV1, EXT1, EXTL2, EZR, FAIM, FAM162A, FAM171A1, FAM193B, FAM199X, FAM219A, FAM229A, FAM3C, FAM76B, FAR1, FAT4, FBLN1, FBXL6, FBXO36,
FCGRT, FCRLB, FGF2, FHIP1B, FHOD3, FIBCD1, FIBIN, FKBP5, FLNB, FLNC, FLVCR2, FMOD, FNBP4, FNDC3A, FOXD1, FOXJ2, FOXO1, FOXP1, FRMD6, FRMPD3, FRS2, FSD1, FSD1L, FUS, FXYD5,
GABBR1, GABRE, GANAB, GARIN1A, GAS6, GBA2, GCHFR, GCLM, GDE1, GDPD3, GEM, GET4, GFOD1, GIGYF1, GIPC2, GIPC3, GIPR, GK5, GLA, GLCE, GLDN, GLI1, GLI2, GLRX, GLUD1,
GLUD2, GLUL, GNB3, GNPTG, GNRH1, GPC2, GPD1L, GPHRA, GPHRB, GPM6B, GPNMB, GPR135, GPR137B, GPR153, GPR75, GPRC5A, GPSM2, GPX1, GPX3, GREM2, GSDMC, GSTK1, GSTO1, GYPC, HACL1,
HAUS7, HCN3, HDAC10, HEG1, HEMK1, HEXB, HGF, HIC2, HIGD2A, HIGD2B, HIPK2, HIVEP2, HMGN5, HNMT, HNRNPC, HNRNPCL1, HNRNPCL2, HNRNPCL4, HNRNPD, HNRNPDL, HNRNPH1, HPX, HSD11B1, HSPA13, HYI,
HYOU1, HYPK, IBTK, ICMT, ID2, IDS, IER3, IFFO2, IFI35, IFI44, IFI44L, IFIH1, IFIT2, IFNAR1, IFNE, IFT27, IGFBP2, IGIP, IL10RB, IL16, IL17D, IL17RC, IL18BP, IL1B, IL1R2,
IL21R, IL34, IL6ST, ILDR2, INHA, INHBB, INO80E, INPP5J, INPPL1, INSC, INTS3, IQCK, IQCN, IRF2, ISCU, ISM1, ITGB2, ITGB5, ITPKB, ITPKC, ITPRIPL2, JADE2, JAGN1, JARID2, JMJD6,
JMJD7-PLA2G4B, KANK2, KBTBD4, KCNIP2, KCNK15, KCTD2, KDM3A, KEAP1, KHNYN, KIAA0753, KIF13B, KIF3C, KIFC2, KIRREL3, KLF15, KLF7, KLHL17, KLRG1, KMT2B, KMT5A, KRT19, KRT80, KRT81, KRTAP1-1, KRTAP1-3,
KRTAP1-4, KRTAP1-5, KRTCAP2, L3MBTL1, LACC1, LACTB2, LAG3, LAMA2, LAMTOR2, LAP3, LARP7, LCAT, LCOR, LDB1, LDLRAD3, LENG8, LEO1, LEPROT, LGALS3, LHB, LIMA1, LIME1, LMBR1L, LMNTD2, LPAR1,
LPCAT2, LPCAT3, LRBA, LRP12, LRRC71, LSM3, LSP1, LTB4R, LTB4R2, LUC7L, LY6G5B, LY75, LY75-CD302, LYPD1, LYPD3, LYST, MAFG, MALT1, MAMDC4, MAMLD1, MAN1C1, MAN2A1, MAN2C1, MANSC1, MAOA,
MAPK12, MAPK6, MAPK8, MAPK8IP3, MARCHF4, MARCHF6, MARCKS, MARCKSL1, MAST2, MAST4, MAT2A, MATCAP1, MATR3, MAX, MBD6, MBOAT2, MBOAT7, MCC, MCHR1, MCTP1, MCTS1, MDH1, MEAK7, MED11, METAP1,
METTL17, METTL5, MEX3B, MFSD11, MGST1, MGST2, MGST3, MICAL2, MICAL3, MICALL1, MITF, MME, MMP16, MMP19, MNMIP1, MNS1, MOB1B, MOV10, MPLKIP, MPP3, MPPE1, MPRIP, MPV17, MRPL22, MRPL34,
MRPL57, MRPS21, MT-ND3, MT1X, MT2A, MTMR4, MTSS1, MUSK, MYCBP2, MYO16, MYO1B, MYRF, MYSM1, MZF1, NABP1, NAV2, NBEAL2, NCBP3, NCF2, NCKAP5, NDRG4, NDST1, NDST2, NDUFAF1, NDUFAF8,
NDUFS3, NDUFS6, NEGR1, NEK7, NEURL4, NFASC, NFIA, NFKBID, NFXL1, NGF, NKTR, NLRP1, NMB, NME3, NMNAT1, NNMT, NOCT, NOL4L, NOMO1, NOMO2, NOMO3, NPR3, NR1H3, NR2F1, NRBP2,
NRCAM, NREP, NRIP1, NRIP3, NSMCE4A, NT5DC3, NT5E, NTAN1, NUDT5, NUDT9, NUP58, NXF1, NXNL2, NYNRIN, OGT, OLFML2A, OMD, OPCML, ORC3, OSBPL7, OSGIN2, OTOGL, OTUD3, OTX1, OVGP1,
P4HA1, P4HA2, PABPC1L, PAM16, PAN2, PAN3, PAQR5, PAQR6, PARD3B, PARP9, PAWR, PAXBP1, PCBP4, PCED1B, PCGF3, PDE1C, PDE7B, PDK1, PDS5B, PECAM1, PER1, PER3, PEX11B, PFKFB3, PFKFB4,
PGGHG, PHC2, PHKA2, PHYH, PHYHD1, PIANP, PIBF1, PIGA, PIGL, PIK3R1, PIP5K1A, PIP5KL1, PITX2, PKM, PKP3, PKP4, PLA2G4B, PLAC9, PLEK2, PLEKHA4, PLEKHN1, PLOD3, PLPBP, PLPP4, PLSCR1,
PLSCR4, PLTP, PLXNB3, PMP22, PMVK, PNISR, PNN, PODXL, POLR3GL, POM121, POM121B, POM121C, POMGNT2, POP4, PPA1, PPARG, PPFIA4, PPL, PPP1R1C, PPP2R3A, PPP2R5B, PRAG1, PRICKLE2, PRKAG1, PRKAR2B,
PRKCI, PRL, PROSER3, PRPF39, PRPS1, PRSS53, PSMB10, PSMB8, PSMB9, PSMC5, PSMD5, PSME1, PSMG2, PTBP2, PTGER2, PTGER4, PTGES3L-AARSD1, PTGS1, PTGS2, PTK2B, PTPN22, PTPRA, PTPRF, PTPRJ, PTPRN,
PTRH2, PVR, QSOX2, RAB13, RAB29, RABGGTB, RAC2, RAD51B, RALGPS2, RAMP1, RAPGEF3, RAPGEFL1, RASD1, RASD2, RBM24, RBM33, RBM39, RBM43, RBM5, RBM6, RCAN1, RCOR1, RCOR3, REEP5, RELL2,
REPS2, RFLNB, RFX2, RGCC, RGL2, RGS2, RIMKLB, RIN3, RIPK4, RMDN1, RNF130, RNF144A, RNF170, RNF207, RNF34, ROR2, RPA2, RPIA, RPL36A, RPL36AL, RPS6KA2, RSKR, RTN4RL1, RTP4, RUSC2,
RXFP1, S100A6, S100PBP, S1PR2, SACK1G, SAMD11, SAMHD1, SAP18, SARM1, SCAF11, SCARA5, SCHIP1, SDCBP, SDHAF2, SEC14L5, SEC31B, SEL1L3, SELPLG, SEMA3B, SERPINF1, SERPING1, SERTAD2, SEZ6L2, SFR1, SFSWAP,
SGK1, SH2D4A, SH3D19, SH3RF3, SHB, SHC2, SIL1, SIRT7, SIX1, SLA, SLAMF8, SLC16A12, SLC17A5, SLC1A5, SLC25A23, SLC25A29, SLC25A34, SLC25A37, SLC2A1, SLC2A14, SLC2A3, SLC39A1, SLC39A8, SLC41A1, SLC43A1,
SLC44A1, SLC46A3, SLC4A3, SLC4A7, SLC66A3, SLC7A1, SLK, SMAD9, SMARCD2, SMIM10L1, SMURF2, SMYD4, SNRNP70, SNX15, SNX2, SNX25, SNX30, SOCS6, SOCS7, SOD2, SOX9, SP100, SPART, SPATA18, SPCS3,
SPEG, SPIN1, SPOCD1, SPON1, SPR, SPRY1, SPTLC3, SQOR, SRD5A3, SRPX, SRPX2, SRSF11, SS18L1, SSH1, ST3GAL1, ST6GAL1, ST8SIA1, STAC, STAC2, STAMBPL1, STARD10, STAT5A, STK11IP, STK17B, STK35,
STK36, STN1, STON1, STON1-GTF2A1L, STX16, STX1B, STX8, STXBP4, SUGP2, SUN1, SUPT20H, SV2A, SVIL, SYBU, SYNE2, SYNJ2, SYNPO2L, SYVN1, TAB3, TACSTD2, TAF1C, TBC1D16, TBC1D23, TBC1D4, TBC1D8,
TBL1XR1, TBX15, TCEAL9, TCN2, TCTN3, TEPSIN, TFPI, TFRC, TGFBR2, THSD1, TIA1, TIMP1, TIMP4, TIPARP, TIPE3, TLCD1, TLE3, TLR1, TLR2, TLR3, TM7SF3, TMEM100, TMEM107, TMEM120B, TMEM129,
TMEM131L, TMEM140, TMEM147, TMEM150A, TMEM184A, TMEM190, TMEM198, TMEM229B, TMEM234, TMEM253, TMEM266, TMEM47, TMEM9B, TMTC1, TNFRSF1B, TNFRSF21, TNFRSF25, TNFSF12, TNFSF12-TNFSF13, TNIP3, TNNT1, TPCN1, TPR, TRAF5, TRAPPC2L,
TREX2, TRIM38, TRIM46, TRIM47, TRMT9B, TRNP1, TRPC4, TSPAN5, TSPOAP1, TTLL3, TUBGCP6, TUG1, TXNIP, TXNRD1, TYMP, U2AF1L4, UBAP1L, UBE2G1, UBE2L6, UBP1, UFSP2, UGCG, ULK1, USE1, USP18,
USP41P, UVRAG, UVSSA, VCAM1, VEGFA, VEGFB, VMA22, VPS13A, VTN, WARS2, WBP1, WBP1L, WDR90, WFS1, WIPF2, WLS, WNK4, WNT10B, WNT3, WNT7B, WSB1, WWOX, WWTR1, XPNPEP2, XPO6,
XTBD1, YJEFN3, YPEL2, ZBED4, ZBTB16, ZBTB18, ZC3H10, ZC3HAV1, ZCCHC24, ZDHHC1, ZFAND5, ZFP36, ZFP36L2, ZGPAT, ZMAT3, ZMIZ1, ZNF106, ZNF117, ZNF217, ZNF219, ZNF251, ZNF267, ZNF276, ZNF281, ZNF3,
ZNF438, ZNF490, ZNF512B, ZNF524, ZNF595, ZNF608, ZNF655, ZNF692, ZNF708, ZNF716, ZNF718, ZNF726, ZNF728, ZNF732, ZNF827, ZNF836, ZNF841, ZNF90, ZNHIT6, ZSWIM6

Set: PMC9714459-DataSheet3.xlsx-Supplement 3A-1166 Common Elements In MSC And Fibroblasts MSC
Study: PMC9714459
